Organism: Homo sapiens
Source: ChEA3, GTEx co-expression library
Content: the 300 genes whose expression follows the factor's most closely across GTEx samples

Co-expressed genes (300):
FBRS, SRRT, ATXN2L, GGA1, WDR90, SYMPK, NUP188, DOT1L, BRD8, PRRC2A, TTC21A, TBL2, PHKG2, IFT122, BAG6, YBX2, TTC12, DNAAF8, RBMXL2, DDX39A, DNAH8, WDR87, TRIM28, PFN4, MFSD6L,
SRRM2-AS1, ZPBP2, SPINK2, AGBL5, C1orf56, LINC02901, TMEM225B, ADAD2, EXD1, DHX30, KDM1A, TCAM1P, KCTD19, NUP210L, FKBP6, SHCBP1L, LEF1-AS1, LINC01206, ZMYND10, PPM1G, TESMIN, DNHD1, HDGFL1, ZNF541, CCDC42,
PHF7, KDM5B, TDRD10, LRWD1, KRABD1, C9orf43, CCHCR1, HSF5, PRR22, ANKMY1, SLC9B1, SLC6A16, FAM186B, C1orf167, CCDC87, CCDC158, COX6B2, SPATA8, ADAM2, ZPBP, PCSK4, MARCHF11, SPDYA, RSPH6A, PRPS1L1,
ACRBP, CATSPERG, SPATA22, DMRTB1, RPL10L, TMPRSS12, RNF113B, IZUMO4, ODF2, SYCE3, SLCO6A1, DRC10, MOV10L1, DSCR8, KDM4D, LINC00661, SPATA33, LINC00837, CHCT1, EID3, AURKC, C1orf94, ROPN1, TUBA3C, MYADML,
CATSPERE, CETN1, LDHC, HORMAD2, TKTL2, KRT18P55, CAPN11, ZNF473, USP29, GLB1L, DDX4, MAEL, TSGA10, AXDND1, DPY19L2P2, C22orf23, PSMA8, MAJIN, WDR62, SUPT5H, IL13, RIBC2, FAR2P1, C16orf90, REXO5,
PPP3R2, DEUP1, POM121L2, ZC2HC1C, CCDC157, SYNGR4, PABPC3, COX8C, RNF32, ACR, DYDC1, LINC00930, MCHR2-AS1, C16orf95, RNF17, ADAM30, GEMIN4, TPD52L3, GTSF1, SENP1, TSACC, RUVBL2, CATSPERD, MARCHF10, DNAJC5G,
STK31, TCP10L3, MROH2B, EFCAB6, NUTM1, IQUB, LRRC36, ZFAND4, FBF1, FNDC11, TERB1, MORC2-AS1, LINC00567, DNAH14, EP400P1, PRKACG, SEPTIN12, TULP2, SPACA1, POU5F2, FAM170A, RBAKDN, BRDT, SAYSD1, PIH1D2,
SLC25A3P1, ADAM18, LINC01606, ATP8B3, LINC01191, LCA5L, BOLL, LINC01815, REC114, DMRTC2, ANKRD7, LINC00905, RPL39L, FBXW5, PAPOLB, LINC01015, CCDC116, PDHA2, MRGBP, ZC3H14, LINC02367, IHO1, CCDC110, NUP214, SPATA16,
SYCE2, ROPN1B, HSF2BP, CALR3, GK2, HORMAD1, C16orf96, CCT6B, SPATA4, STKLD1, SOX30, CFAP99, PPP1R2B, TERB2, ERICH6, DUSP15, PCAT6, TCP10L, C5orf47, BOD1L2, SPATA31D1, SPACA4, BTG4, COX7B2, GJA8,
TTC23L, FAM221B, STPG3, CCER1, CNTD1, CFAP184, SMG7-AS1, TDRD5, KASH5, LINC01838, CATSPERZ, CCDC172, UBE2L5, SLC25A31, CCDC38, OR2H1, ALKBH7, MED26, FBXO24, LRRIQ3, KLHL10, MGAT4D, CMTM2, LINC00879, TBATA,
LYZL2, FAM217A, POM121L12, CCDC150, C11orf65, LINC01016, TUBB4B, SPACA3, PSORS1C1, GGN, USP42, MYCBPAP, CATSPERT, PAOX, CCDC62, CT62, CFAP53, FANK1, TTC29, TCP11, TTLL13, BIRC8, DRC5, ADAD1, FOXN4,
ROPN1L, CPA5, NUP155, MIR663AHG, DNM1P46, RFPL3S, PIWIL1, ADAM32, LINC02475, LYZL4, VRK3, DYNLRB2, LEKR1, WBP2NL, ACRV1, FTMT, NRAV, TEKT3, SPATA31F1, DDI1, DRICH1, SPMAP2, CCDC136, CCDC83, MEIOB

Transcription factor: MBD1 (methyl-CpG binding domain protein 1)
